# Human astrovirus 2 capsid protein precursor

Organism: Homo sapiens
Source: Enrichr library Virus-Host PPI P-HIPSTer 2020
Set type: human proteins that interact, or are predicted to interact, with a virus or viral protein
Resource: http://phipster.org/

Genes (20):
APP, BRCA1, CDK2, CSNK2A1, ESR1, GRB2, GSK3B, ITGA4, NPM1, SFN, SRC, STAT1, STAT3, TRIB3, YWHAB, YWHAE, YWHAG, YWHAH, YWHAQ, YWHAZ
